Set: HP_THICKENED_RIBS
Species: Homo sapiens
Database: MSigDB 2026.2.Hs, Human Phenotype Ontology
Description: Thickened ribs. Increased thickness (diameter) of ribs. [https://orcid.org/0000-0002-0736-9199]
Exact source: HP:0000900

Members (7):
- GLB1 (galactosidase beta 1)
- GNS (glucosamine (N-acetyl)-6-sulfatase)
- HGSNAT (heparan-alpha-glucosaminide N-acetyltransferase)
- MAN2B1 (mannosidase alpha class 2B member 1)
- NAGLU (N-acetyl-alpha-glucosaminidase)
- SGSH (N-sulfoglucosamine sulfohydrolase)
- SOST (sclerostin)
